RNA polymerase II core binding (GO:0000993)
Caenorhabditis elegans, WormEnrichr library GO Molecular Function 2018

Set type: genes annotated to a Gene Ontology molecular function

Genes (11):
cdc-73, ctr-9, elof-1, elpc-4, gtf-2E1, pafo-1, pcf-11, rcq-5, sig-7, spt-4, tag-343
